positive regulation of macrophage activation
Canis lupus familiaris, Gene Ontology annotations

Any process that stimulates, induces or increases the rate of macrophage activation.

Identifier: GO:0043032
Synonyms: positive regulation of macrophage polarization; up regulation of macrophage activation; up-regulation of macrophage activation; upregulation of macrophage activation
Parent terms: is a positive regulation of leukocyte activation; is a regulation of macrophage activation
Regulates: positively regulates macrophage activation
Child terms with annotated genes: positive regulation of microglial cell activation (2)
Aspect: biological process
Evidence codes: IBA biological aspect of ancestor; IEA electronic annotation

Genes annotated directly: involved in, IEA (8):
CD200, HAVCR2, IL13, IL4R, THBS1, TLR4, TNIP2, WNT5A

Genes annotated directly: involved in, IBA; IEA (4):
A0A8I3Q0X8, IL33, KARS1, LBP

Further genes annotated to more specific terms (2):
TAFA3, TREM2
